# Charcot-Marie-Tooth disease type 4F

Organism: Homo sapiens
Source: Rat Genome Database disease ontology annotations
Evidence codes: IAGP association of genotype and phenotype

A Charcot-Marie-Tooth disease type 4 that has material basis in homozygous or compound heterozygous mutation in the periaxin gene (PRX) on chromosome 19q13.

Genes annotated directly (1):
- PRX (periaxin): IAGP from ClinVar; IAGP from OMIM; IAGP from ClinVar PMID:11133365; 12 more

Identifier: DOID:0110193
Synonyms: Charcot-Marie-Tooth disease, demyelinating, type 4F; CMT4F
Parent terms: is a Charcot-Marie-Tooth disease type 4; is a autosomal recessive disease
